Organism: Mus musculus
Source: Enrichr library MGI Mammalian Phenotype 2017
Set type: genes associated with a phenotype

Genes (10):
Smad3, Arsb, Gdf5, Col9a1, Col11a2, Prg4, Mmp2, Fmod, Gdf6, Col2a1

Gene set: MP:0006433 abnormal articular cartilage morphology
